# regulation of gluconeogenesis

Organism: Homo sapiens
Source: Harmonizome dataset GO Biological Process Annotations 2015
Set type: biological process

Any process that modulates the frequency, rate or extent of gluconeogenesis, the formation of glucose from noncarbohydrate precursors, such as pyruvate, amino acids and glycerol. (Gene Ontology, GO_0006111)

Genes (35):
- ADIPOQ (adiponectin, C1Q and collagen domain containing)
- ARPP19 (cAMP regulated phosphoprotein 19)
- C1QTNF12 (C1q and TNF related 12)
- C1QTNF3 (C1q and TNF related 3)
- CLK2 (CDC like kinase 2)
- FBP1 (fructose-bisphosphatase 1)
- FOXO1 (forkhead box O1)
- GCG (glucagon)
- GCK (glucokinase)
- GNMT (glycine N-methyltransferase)
- IL6 (interleukin 6)
- INS (insulin)
- KAT2A (lysine acetyltransferase 2A)
- KAT2B (lysine acetyltransferase 2B)
- LEP (leptin)
- LEPR (leptin receptor)
- MTCL2 (microtubule crosslinking factor 2)
- NR1D1 (nuclear receptor subfamily 1 group D member 1)
- NR3C1 (nuclear receptor subfamily 3 group C member 1)
- OGT (O-linked N-acetylglucosamine (GlcNAc) transferase)
- PDK2 (pyruvate dehydrogenase kinase 2)
- PPARA (peroxisome proliferator activated receptor alpha)
- PPARGC1A (PPARG coactivator 1 alpha)
- PPP4R3A (protein phosphatase 4 regulatory subunit 3A)
- PPP4R3B (protein phosphatase 4 regulatory subunit 3B)
- PTPN2 (protein tyrosine phosphatase non-receptor type 2)
- RANBP2 (RAN binding protein 2)
- SDHAF3 (succinate dehydrogenase complex assembly factor 3)
- SELENOS (selenoprotein S)
- SERPINA12 (serpin family A member 12)
- SESN2 (sestrin 2)
- SLC35B4 (solute carrier family 35 member B4)
- STK11 (serine/threonine kinase 11)
- TCF7L2 (transcription factor 7 like 2)
- WDR5 (WD repeat domain 5)

Link: http://amigo.geneontology.org/amigo/term/GO:0006111
